Organism: Homo sapiens
Source: Enrichr library lncHUB lncRNA Co-Expression
Set type: genes whose expression correlates most with the named gene across public RNA-seq samples
Resource: https://amp.pharm.mssm.edu/lnchub/

Genes (100):
ABCB5, ABCD1, ACCSL, ADCK1, ALX1, AMDHD2, AP5B1, C10orf90, C16orf96, CA14, CABLES1, CAPN3, CCDC140, CDK2, CEP295NL, CHCHD6, CLCN7, CLN6, CTNS, DET1, EFCAB5, EXTL1, FAM53B, FLYWCH1, FNDC10,
FZD9, GAPDHS, GBA1, GLMP, GMPR, GPR137B, GPR143, GPR150, GYPC, HACL2, HEXA, HPS1, HSD17B14, HSPB2, HSPB2-C11orf52, IRF4, ITPKB, KCNAB2, KCNG2, LGI3, LRRN4CL, LURAP1, LZTS1, MAP3K11, MFSD12,
MGAT5B, MITF, MLANA, MMP17, OCA2, PARVB, PAX3, PIR, PKNOX2, PLXNC1, PMEL, PNMA6A, PPT2, PSEN2, RAB38, RANBP10, RASGRP3, RENBP, RGS20, RTTN, SLC24A5, SLC45A2, SLC6A17, SLC7A4, SNX8,
SOX1, SOX10, ST3GAL4, ST6GALNAC2, TBC1D16, TBC1D7, TEKTIP1, TFAP2A, TMEM200C, TMEM268, TNFRSF14, TPP1, TRIM63, TRPM1, TRPV2, TSPAN10, TSPAN4, TYR, TYRP1, VAT1, VPS18, VPS33B, WDR81, ZFYVE1, ZNF749

Gene set: HEXA-AS1
